CD300LF
Homo sapiens, Harmonizome dataset Pathway Commons Protein-Protein Interactions

CD300 molecule-like family member f. This gene encodes a member of the CD300 protein family. Members of this family are cell surface glycoproteins with a single IgV-like extracellular domain, and are involved in the regulation of immune response. The encoded protein is an inhibitory receptor. Alternative splicing results in multiple transcript variants. [provided by RefSeq, Jan 2014] (NCBI Entrez Gene Database, 146722)

Link: http://www.ncbi.nlm.nih.gov/gene/146722
Set type: interacting protein
Association: protein-protein associations from low-throughput or high-throughput protein-protein interaction data
Measurement: association by data aggregation

Genes (4):
INPP5D, APP, PTPN6, FYN
